Transcription factor: STAT1 (signal transducer and activator of transcription 1)
Species: Homo sapiens
Database: ChEA3 tissue library, lung
Content: genes co-expressed with the factor in samples of this tissue

Co-expressed genes (300):
GBP1, SAMD9L, CXCL9, PARP9, OAS2, DTX3L, GBP5, PARP14, CCR5, EPSTI1, IFIH1, XRN1, OAS3, SETX, IFI16, SAMD9, LY75, TRANK1, ZNFX1, DENND1B, FGL2, ERAP1, DDX60, IFIT5, JAK2,
NLRC5, BTN3A3, GBP4, APOL6, SLFN5, IFI44, ARHGEF6, SLAMF7, UBD, DOCK2, LNPEP, STAT2, GBP3, MX1, CD84, PARP12, DOCK8, STK17B, BTN3A1, CMKLR1, FPR3, RESF1, EMB, RBL2, NCKAP1L,
ADAR, GPR34, PTPRC, GVINP1, ARAP2, ARHGAP30, SPATA13, LYST, CD38, ADA2, CXCL13, IRF9, TFEC, TAP1, CCR2, CMPK2, ITSN2, RAPGEF6, HLA-DPA1, GBP2, RASA2, ABCD2, SIRPG, IKZF3, HLA-DOA,
ITGA4, SAMHD1, RNF19A, HNRNPA1P70, HCLS1, IDO1, ATF7IP, CYBB, TYMP, SPG11, PAG1, DOCK10, DPYD, UBR2, ADAMDEC1, WARS1, HERC6, CORO1A, GIMAP4, AC013264.1, PLXNC1, JAK3, CNTRL, APOL3, MPEG1,
DOCK11, ITGAL, VCPIP1, CYTH4, LCP2, CTSS, HLA-DMB, THEMIS, INPP4B, TAPBP, WAPL, MAP3K2, GIMAP6, LCP1, CD8A, CD2, TRAPPC11, SLAMF8, MARCHF1, KLHDC7B, SP140, GZMA, TRIM21, MGAT4A, RASSF4,
EPS15, EFCAB14, PTPN22, SFMBT2, ELK4, PPM1M, SEL1L3, ST8SIA4, ASB2, TUT7, BMP2K, ITGB2, IFI44L, RASAL3, TRAC, LAPTM5, ST6GAL1, TNKS2, RASSF2, CD200R1, TRAF3IP3, CXCR3, WASHC4, SYNRG, TRIM14,
APBB1IP, APOBEC3G, TOR1AIP1, DDX6, TLR1, P2RY14, DPP8, MYCBP2, ADCY7, TRAF5, ABI3, SMCHD1, CD3E, CLEC2D, LY75-CD302, TTC24, RNF213, TENT2, STAT3, SEPTIN1, CXCR6, NUB1, MANEA, SP100, MBNL1,
SASH3, ENTPD1, PTPN7, SCAF11, TBC1D10C, CXCL10, DENND2D, CSF1R, CTSO, PARP10, UBR1, CIITA, EFR3A, ARRDC3, IFIT3, UHMK1, TAP2, PTK2B, PIK3CG, RIPK3, ZNF800, CD27, TIGIT, PARP4, PSTPIP1,
EXOC8, RTP4, TRAPPC8, PTPN6, PPP4R3B, ITGAE, DDX60L, PARVG, TRIM22, BICRAL, PARP8, GIT2, LCK, ZNF644, BCL11B, FBXL5, DHX58, ACAP2, WDFY4, IL10RA, UFL1, ACTR3, SLA, UBASH3A, CELF2,
RAB27A, CDC42, EVI2A, RIPK1, GPR174, MARCHF7, RCSD1, GU182352.1, ACTR2, ETV7, RGS1, CD4, VPS13C, FYB1, MTM1, ANKRD44, CCR1, CD8B, NCOA2, MYO7A, MORC3, FASLG, TP53INP1, FAS, CD3G,
PRKACB, DNAJB14, KCNAB2, PDCD1, PLSCR1, GPRIN3, PJA2, OSBPL8, GM2A, NLRC3, CBLB, IFNG, FCHSD2, TRBV13, MIER1, CASP1, SF3B1, LDLRAD4, ZNF683, SERINC1, PTPRCAP, LTN1, ETNK1, GIMAP5, TMEM229B,
LSP1, EXOC2, LAG3, FKBP15, MOB1A, SP4, SPCS3, TNFSF10, IKZF1, ANKRD12, SLC46A3, ARHGAP45, AC010970.2, VPS36, CYLD, FCHO2, MAP4K1, SIT1, LILRP2, APOBEC3H, FMNL3, TANK, TMC8, IL16, TRBC2
